# microtubule-based process

Organism: Homo sapiens
Source: Gene Ontology annotations
Aspect: biological process
Further genes annotated only to more specific terms: 852
Evidence codes: IBA biological aspect of ancestor; IDA direct assay; IEA electronic annotation; IMP mutant phenotype; ISS sequence or structural similarity; NAS non-traceable author statement; TAS traceable author statement

Any cellular process that depends upon or alters the microtubule cytoskeleton, that part of the cytoskeleton comprising microtubules and their associated proteins.

Genes annotated directly (12):
- TUBA1A (tubulin alpha 1a): involved in, TAS PMID:12090300; IEA
- KIFAP3 (kinesin associated protein 3): involved in, ISS; IEA
- TUBB2B (tubulin beta 2B class IIb): involved in, IMP PMID:26732629; IEA
- PAFAH1B1 (platelet activating factor acetylhydrolase 1b regulatory subunit 1): involved in, IDA PMID:11940666; IEA
- KIFC3 (kinesin family member C3): involved in, IBA
- EML4 (EMAP like 4): involved in, NAS PMID:10995578
- TUBB (tubulin beta class I): involved in, TAS PMID:12090300; IEA
- GTSE1 (G2 and S-phase expressed 1): involved in, NAS PMID:10974554
- TUBA1C (tubulin alpha 1c): involved in, TAS PMID:12090300; IEA
- MAP3K11 (mitogen-activated protein kinase kinase kinase 11): involved in, IMP PMID:12529434; IBA
- TUBA1B (tubulin alpha 1b): involved in, TAS PMID:12090300; IEA
- TRIM54 (tripartite motif containing 54): involved in, NAS PMID:11243782

Genes annotated directly: involved in, IEA (31):
- DNAH11 (dynein axonemal heavy chain 11)
- TUBB4A (tubulin beta 4A class IVa)
- STK36 (serine/threonine kinase 36)
- TUBA3D (tubulin alpha 3d)
- TUBB6 (tubulin beta 6 class V)
- DCTN2 (dynactin subunit 2)
- TUBB4B (tubulin beta 4B class IVb)
- DNAH17 (dynein axonemal heavy chain 17)
- TUBB3 (tubulin beta 3 class III)
- TUBA3C (tubulin alpha 3c)
- TUBG2 (tubulin gamma 2)
- DNAH9 (dynein axonemal heavy chain 9)
- DYNLL2 (dynein light chain LC8-type 2)
- POC1B (POC1 centriolar protein B)
- TUBG1 (tubulin gamma 1)
- TUBB2A (tubulin beta 2A class IIa)
- TUBA3E (tubulin alpha 3e)
- TUBB8 (tubulin beta 8 class VIII)
- TUBE1 (tubulin epsilon 1)
- TUBB8B (tubulin beta 8B)
- TUBB1 (tubulin beta 1 class VI)
- TUBAL3 (tubulin alpha like 3)
- TUBA8 (tubulin alpha 8)
- TUBA4A (tubulin alpha 4a)
- DNAJB13 (DnaJ heat shock protein family (Hsp40) member B13)
- DNAL4 (dynein axonemal light chain 4)
- DYNLL1 (dynein light chain LC8-type 1)
- TUBD1 (tubulin delta 1)
- TUBA4B (tubulin alpha 4b)
- RSPH1 (radial spoke head component 1)
- HTT (huntingtin)

Identifier: GO:0007017
Parent terms: is a cellular process
Child terms with annotated genes: microtubule cytoskeleton organization (563); microtubule-based movement (468); microtubule organizing center organization (109); spindle elongation (12); spindle midzone assembly (13); microtubule-based peroxisome localization (2)
